ER overload response
Gallus gallus, Gene Ontology annotations

The series of molecular signals initiated by the accumulation of normal or misfolded proteins in the endoplasmic reticulum and leading to activation of transcription by NF-kappaB.

Identifier: GO:0006983
Synonyms: endoplasmic reticulum overload response; EOR; ER-overload response
Parent terms: is a ER-nucleus signaling pathway; is a response to endoplasmic reticulum stress; is a cellular response to biotic stimulus
Aspect: biological process
Evidence codes: IEA electronic annotation

Genes annotated directly: involved in, IEA (4):
- WFS1 (wolframin ER transmembrane glycoprotein)
- EIF2AK3 (eukaryotic translation initiation factor 2 alpha kinase 3)
- ATG10 (autophagy related 10)
- TMCO1 (transmembrane and coiled-coil domains 1)
